# neuromedin U binding

Organism: Homo sapiens
Source: Gene Ontology annotations
Aspect: molecular function
Evidence codes: IDA direct assay; IEA electronic annotation

Interacting selectively and non-covalently and stoichiometrically with neuromedin U, a hypothalamic peptide involved in energy homeostasis and stress responses.

Genes annotated directly (2):
- NMUR1 (neuromedin U receptor 1): enables, IDA PMID:10894543; IDA PMID:11027493; IEA
- NMUR2 (neuromedin U receptor 2): enables, IDA PMID:10894543; IDA PMID:10899166; IEA

Identifier: GO:0042924
Synonyms: NMU binding
Parent terms: is a neuropeptide binding
